Gm7457
Mus musculus, miEAA, NPInter mature

microRNAs (3):
mmu-miR-708-5p, mmu-miR-877-5p, mmu-miR-28a-5p
